BIOCARTA_EPHA4_PATHWAY
Rattus norvegicus, MSigDB C2, Enrichment Map gene sets

Note: members projected from human orthologs

Genes (8):
- Acta1 (actin, alpha 1, skeletal muscle)
- Epha4 (Eph receptor A4)
- Ephb1 (Eph receptor B1)
- Fyn (FYN proto-oncogene, Src family tyrosine kinase)
- Itgb1 (integrin subunit beta 1)
- Lyn (LYN proto-oncogene, Src family tyrosine kinase)
- Rap1b (RAP1B, member of RAS oncogene family)
- Selp (selectin P)
